Disease: PHGDH deficiency
Species: Homo sapiens
Database: GenCC gene-disease validity submissions
Identifier: MONDO:0011152

Genes (1):
- PHGDH (phosphoglycerate dehydrogenase): strong (autosomal recessive, Labcorp Genetics (formerly Invitae)) PMID:11055895 PMID:14645240; supportive (autosomal recessive, Orphanet) PMID:11055895; definitive (autosomal recessive, G2P) PMID:11034457 PMID:11055895; definitive (autosomal recessive, Natera)
